positive regulation of mini excitatory postsynaptic potential
Macaca mulatta, Gene Ontology annotations

Any process that increases the frequency, rate or extent of mini excitatory postsynaptic potential. Mini excitatory postsynaptic potential is a process that leads to a temporary increase in postsynaptic potential due to the flow of positively charged ions into the postsynaptic cell, induced by the spontaneous release of a single vesicle of an excitatory neurotransmitter into the synapse.

Identifier: GO:0061885
Parent terms: is a regulation of mini excitatory postsynaptic potential; is a positive regulation of excitatory postsynaptic potential
Regulates: positively regulates mini excitatory postsynaptic potential
Aspect: biological process
Evidence codes: IEA electronic annotation

Genes annotated directly (1):
- ADRB2 (adrenoceptor beta 2): involved in, IEA
